Set: Abnormal Palatal Shelf Elevation MP:0009885
Species: Mus musculus
Database: Enrichr library MGI Mammalian Phenotype Level 4 2024
Set type: genes associated with a phenotype
Resource: http://www.informatics.jax.org/

Genes (9):
- Pkdcc (protein kinase domain containing, cytoplasmic)
- Dlg1 (discs large MAGUK scaffold protein 1)
- Prdm16 (PR domain containing 16)
- Hand2 (heart and neural crest derivatives expressed 2)
- Pax9 (paired box 9)
- Gli2 (GLI-Kruppel family member GLI2)
- Sp8 (trans-acting transcription factor 8)
- Hhat (hedgehog acyltransferase)
- Tmem107 (transmembrane protein 107)
